# Hormone Activity (GO:0005179)

Organism: Homo sapiens
Source: Enrichr library GO Molecular Function 2026
Set type: genes annotated to a Gene Ontology molecular function
Resource: http://www.geneontology.org/

Genes (109):
APELA, ADIPOQ, EDN2, CGB2, GNRH1, ERFE, INS, REG1B, CALCB, FBN1, INHBA, OXT, CGB7, AVP, HAMP, ADM2, VGF, REG3A, AGRP, NPPC, GH1, METRN, NPFF, GAL, CSH1,
CHLSN, PTHLH, GHRH, AMH, ADCYAP1, ADM5, CALCA, REG1A, PPY, SCT, ECRG4, TSHB, CSH2, FBN2, PTH, TAC1, PENK, CCL25, GHRL, UTS2, GCG, REG3G, NPPB, SST, UCN2,
CHGB, GUCA2A, BMP10, NPY, AGT, SPX, CCK, OSTN, TOR2A, METRNL, TRH, POMC, C1QTNF12, EPO, CGA, FBN3, INS-IGF2, CGB1, RLN1, CCN3, CGB3, INSL6, NPPA, VIP, PRL,
GRP, APLN, GDF15, GNRH2, LHB, KNG1, GIP, PRLH, ASIP, UCN, PYY, UCN3, LEP, ENHO, CRH, INHBB, INHA, EDN3, GPHB5, QRFP, IAPP, PMCH, GH2, IGF1, EDN1,
ADM, CORT, PNOC, GAST, FSHB, HCRT, BGLAP, NMB, CSHL1
